Set: SRF
Organism: Homo sapiens
Source: Harmonizome dataset MotifMap Predicted Transcription Factor Targets
Set type: transcription factor
Association: target gene-transcription factor associations predicted using known transcription factor binding site motifs
Measurement: association by computational motif search
serum response factor (c-fos serum response element-binding transcription factor). This gene encodes a ubiquitous nuclear protein that stimulates both cell proliferation and differentiation. It is a member of the MADS (MCM1, Agamous, Deficiens, and SRF) box superfamily of transcription factors. This protein binds to the serum response element (SRE) in the promoter region of target genes. This protein regulates the activity of many immediate-early genes, for example c-fos, and thereby participates in cell cycle regulation, apoptosis, cell growth, and cell differentiation. This gene is the downstream target of many pathways; for example, the mitogen-activated protein kinase pathway (MAPK) that acts through the ternary complex factors (TCFs). Two transcript variants encoding different isoforms have been found for this gene. [provided by RefSeq, May 2014] (NCBI Entrez Gene Database, 6722)

Genes (40):
ATP6V0A1, CALD1, CDKL1, DGKH, DIXDC1, DUSP5, EGR1, EPSTI1, FGFRL1, FOS, FOSB, HOXB-AS3, IER2, KDM3A, LINC00841, LOC100240735, MAPKAPK2, MAT2A, MBNL1, MBTD1, MIR4270, MIR4505, MT-TA, MYL6, NPAS2,
NR2F1, PRM1, RNF167, RYR3, SHROOM3, SMTN, SNAP25, SNORD112, SON, SRF, TAGLN, TNNC1, TPM4, TSPOAP1-AS1, VCL
